Organism: Drosophila melanogaster
Source: FlyBase phenotype annotations (phenotypic class, or the anatomical structure affected)

Genes whose perturbation gives this phenotype (1):
- Lkb1 (Lkb1 kinase): Lkb1<315> PMID:17507418

Phenotype: kinetochore microtubule
